Organism: Homo sapiens
Source: DSigDB
Evidence: kinase inhibitor profiling, Roche panel

Targets (2):
- LTK (leukocyte receptor tyrosine kinase): Ki 10.0 nM
- PTK2 (protein tyrosine kinase 2): Ki 12.5893 nM

Compound: CHEMBL1164180
